# combined oxidative phosphorylation deficiency 50

Organism: Caenorhabditis elegans
Source: Alliance of Genome Resources disease annotations
Evidence codes: IEA electronic annotation

A combined oxidative phosphorylation deficiency that has material basis in homozygous or compound heterozygous mutation in the MRPS25 gene on chromosome 3p25.1.

Associated genes (1):
- mrps-25 (Small ribosomal subunit protein mS25): implicated via orthology, IEA based on MRPS25 (Hsa)

Identifier: DOID:0112111
Synonyms: COXPD50
Parent terms: is a autosomal recessive disease; is a combined oxidative phosphorylation deficiency
